GO term: nucleoside binding
Species: Candidozyma auris
Database: Gene Ontology annotations
Description: Binding to a nucleoside, a compound consisting of a purine or pyrimidine nitrogenous base linked either to ribose or deoxyribose.
Identifier: GO:0001882
Parent terms: is a carbohydrate derivative binding; is a heterocyclic compound binding
Child terms with annotated genes: purine nucleoside binding (1); ribonucleoside binding (4)
Aspect: molecular function
Evidence codes: IEA electronic annotation

Genes annotated directly (1):
- CJI97_005597: enables, IEA

Further genes annotated to more specific terms (4):
RPB2 B9J08_002647 B9J08_005110 B9J08_000192
